Organism: Arabidopsis thaliana
Source: Gene Ontology annotations
Aspect: molecular function
Evidence codes: EXP inferred from experiment; IBA biological aspect of ancestor; IDA direct assay; IEA electronic annotation

Genes annotated directly (11):
- NUDT6 (nudix hydrolase homolog 6): enables, IDA PMID:15878881; IEA; IBA
- NUDX23 (nudix hydrolase homolog 23): enables, EXP PMID:18815383; IEA
- NUDT2 (nudix hydrolase homolog 2): enables, IDA PMID:15878881; IEA; IBA
- NUDX14 (nudix hydrolase homolog 14): enables, IEA
- NUDT8 (nudix hydrolase homolog 8): enables, IBA
- NUDT7 (MutT/nudix family protein): enables, IDA PMID:15878881; IDA PMID:19656905; IEA; IBA
- NUDT5 (nudix hydrolase homolog 5): enables, IBA
- AT4G24730: enables, IEA; IBA
- NUDT10 (nudix hydrolase homolog 10): enables, IDA PMID:15878881; IEA; IBA
- NUDT4 (nudix hydrolase homolog 4): enables, IEA
- AT2G04440 (MutT/nudix family protein): enables, IEA

GO term: ADP-ribose diphosphatase activity
Catalysis of the reaction: ADP-ribose + H2O = AMP + D-ribose 5-phosphate.
Identifier: GO:0047631
Synonyms: adenosine diphosphoribose pyrophosphatase activity; ADPR-PPase activity
Parent terms: is a pyrophosphatase activity
